# voltage

Organism: Homo sapiens
Source: Harmonizome dataset GeneRIF Biological Term Annotations
Set type: biological term
Association: gene-biological term associations from literature-supported statements describing functions of genes
Measurement: association by literature curation

Genes (72):
ANK3 ANO1 CABP1 CACNA1A CACNA1C CACNA1D CACNA1F CACNA1H CFTR CHRM3 CLCN2 CLCN4 CLCN5 CTTN GJA3 GJA4 GJA8 GJB1 GJB2 GJD3 GLRA1 GLRA2 GNB1 GNG2 HCN2
HCN4 HMOX2 HRH3 HRH4 HVCN1 KCNA1 KCNA2 KCNA3 KCNA5 KCNB1 KCND2 KCND3 KCNE1 KCNE4 KCNH2 KCNJ2 KCNK9 KCNMA1 KCNMB1 KCNN4 KCNQ1 KCNQ2 MIR22 ORAI1 OSTM1
P2RX2 PPARG PTEN PTGIS PTH SCN1A SCN4A SCN4B SCN5A SCN9A SCNN1A SLC34A1 SLC6A1 TMEM114 TMEM235 TRPA1 TRPM4 TRPM8 TRPV1 TRPV6 VDAC1 YWHAE
